Organism: Canis lupus familiaris
Source: Gene Ontology annotations
Aspect: molecular function
Evidence codes: IBA biological aspect of ancestor; IEA electronic annotation

Genes annotated directly (6):
- ABHD6: enables, IEA; IBA
- ABHD1 (abhydrolase domain containing 1): enables, IBA; IEA
- ABHD15 (abhydrolase domain containing 15): enables, IBA; IEA
- ABHD3 (abhydrolase domain containing 3, phospholipase): enables, IBA; IEA
- ABHD16A (abhydrolase domain containing 16A, phospholipase): enables, IEA; IBA
- ABHD2: enables, IEA; IBA

Genes annotated directly: enables, IEA (10):
A0A8I3NF46, ABHD12, ABHD12B, ABHD16B, DAGLA, DAGLB, FAAH, LIPE, MEST, MGLL

GO term: monoacylglycerol lipase activity
Catalysis of the reaction: a monoacylglycerol + H2O = a fatty acid + glycerol + H+.
Identifier: GO:0047372
Parent terms: is a lipase activity; is a carboxylic ester hydrolase activity
